Organism: Mus musculus
Source: miEAA, miRTarBase mature

microRNAs (8):
- mmu-miR-1954
- mmu-miR-24-3p
- mmu-miR-362-3p
- mmu-miR-181a-5p
- mmu-miR-329-3p
- mmu-miR-466i-3p
- mmu-miR-223-3p
- mmu-miR-425-5p

microRNA set: Srgap2
